Organism: Homo sapiens
Source: Rat Genome Database disease ontology annotations
Evidence codes: EXP inferred from experiment; ISO sequence orthology

Genes annotated directly (2):
- DAXX (death domain associated protein): ISO PMID:17692352
- KDM3B (lysine demethylase 3B): EXP from CTD PMID:21262293

Disease: Heavy Metal Toxicity
Poisoning that results from chronic or acute ingestion, injection, inhalation, or skin absorption of HEAVY METALS. Acute and chronic exposures can cause ANEMIA; KIDNEY and LIVER damage; PULMONARY EDEMA; MEMORY LOSS and behavioral changes; bone deformities in children; and MISCARRIAGE or PREMATURE LABOR in pregnant women. (MESH)
Identifier: DOID:9000659
Synonyms: chronic heavy metal poisoning; heavy metal poisoning
Parent terms: is a Poisoning
